GO term: regulation of translational initiation by tRNA modification
Species: Canis lupus familiaris
Database: Gene Ontology annotations
Description: A process in which translation initiation is regulated by post-translation modifications of a tRNA molecule.
Identifier: GO:1990983
Parent terms: is a tRNA modification; is a regulation of translational initiation
Aspect: biological process
Evidence codes: IEA electronic annotation

Genes annotated directly (1):
- ALKBH1 (alkB homolog 1, histone H2A dioxygenase): involved in, IEA
